SERPINC1 messenger RNA (SERPINC1 mRNA)
Therapeutic Target Database, clinical trial target

Gene: SERPINC1
Synonyms: ATIII; Serpin C1
Class: mRNA target
Function: Most important serine protease inhibitor in plasma that regulates the blood coagulation cascade. AT-III inhibits thrombin, matriptase-3/TMPRSS7, as well as factors IXa, Xa and XIa. Its inhibitory activity is greatly enhanced in the presence of heparin.

Drugs by highest clinical status
Phase 3: Fitusiran
